MAPK14 (mitogen-activated protein kinase 14)
Homo sapiens, KEA3, ARCHS4.coexp library

Content: genes co-expressed with the kinase across public RNA-seq samples

Co-expressed genes (300):
ABCA7, ABTB1, ACSL1, ACTR2, ADAM8, ADGRE1, ADGRE3, ADGRE5, ADGRG3, ADIPOR1, AKNA, ALOX5, ALPL, ANXA11, AP5B1, APAF1, APBB1IP, APOBEC3A, APOBR, AQP9, ARAP1, ARHGAP25, ARHGAP27, ARHGAP30, ARHGAP4,
ARHGAP45, ARHGAP9, ARHGEF1, ARHGEF2, ARRB2, ATG16L2, ATP11B, ATP2A3, B3GNT8, BST1, BTK, C5AR1, CCDC88B, CCND3, CCR2, CD37, CEACAM3, CFP, CHST11, CHST15, CLEC12A, CLEC4D, CLEC7A, CORO1A, CPPED1,
CR1, CSF2RB, CSF3R, CSK, CSNK1G2, CTDSP1, CTSS, CXCR1, CXCR2, CYBB, CYP4F3, CYTH4, DENND3, DIAPH1, DNM2, DOCK11, DOCK2, DOCK8, DOK3, DPEP2, DPYD, DYSF, EFHD2, EHBP1L1, ELF4,
EVI2B, FAM157A, FAM78A, FAR1, FCGR3B, FCN1, FERMT3, FES, FFAR2, FGD3, FGL2, FGR, FLI1, FLOT2, FMNL1, FOXO4, FPR1, FPR2, FRAT1, FRAT2, FUT7, FYB1, GCA, GIMAP8, GLT1D1,
GMIP, GNAI2, GPSM3, GRK2, GRK6, GYPC, HCG27, HCK, HCLS1, HK3, HLA-A, HLA-B, HLA-C, HLA-E, HRH2, ICAM3, IFITM2, IGF2R, IL17RA, IL6R, IMPDH1, INPP5D, IQGAP1, IRAK3, ISY1-RAB43,
ITGAM, ITGAX, ITGB2, JAML, KCNE3, KLF13, LAPTM5, LASP1, LCP1, LFNG, LILRA1, LILRA2, LILRA5, LILRA6, LILRB2, LILRB3, LIMD2, LIMK2, LITAF, LRCH4, LRP10, LRRC25, LRRK2, LSP1, LYL1,
LYN, LYST, MAP3K3, MARK2, MBNL1, MBOAT7, MCEMP1, MCL1, MEGF9, MGAM, MMP25, MNDA, MOB3A, MSN, MSRB1, MXD1, MYO1F, MYO9B, NADK, NAMPT, NBEAL2, NCF1, NCF1B, NCF1C, NCF2,
NCF4, NCOA4, NFAM1, NFE2, NIBAN1, NLRC4, OAZ1, OGFR, OSCAR, P2RX1, P2RY13, PACSIN2, PADI4, PARVG, PBX2, PGLYRP1, PHC2, PHOSPHO1, PICALM, PIK3CD, PLBD1, PLCB2, PLEKHO2, PLXNC1, PPM1F,
PPP1R18, PPP1R9B, PPP2R5A, PPP6R1, PREX1, PRKCD, PROK2, PTAFR, PTK2B, PTPN6, PTPRC, PTPRJ, PXN, PYGL, R3HDM4, RAB43, RAC2, RARA, RASGRP2, RASGRP4, RASSF2, RASSF3, RBM38, RGS14, RGS19,
RIN3, RIPOR2, RNF149, RPS6KA1, RXRA, S100A12, S100A8, S100A9, S1PR4, SBNO2, SEC14L1, SECTM1, SELL, SEMA4D, SH3BP1, SH3BP5L, SHKBP1, SIGLEC14, SIGLEC5, SIPA1, SIRPB1, SIRPB2, SLC12A6, SLC12A9, SLC25A37,
SLC45A4, SLC6A6, SLC9A9, SMAP2, SMCHD1, SMCR8, SORL1, SP1, SPI1, SSH2, STAT5B, STAT6, STK10, STK40, STXBP2, SUN2, SYK, TAGLN2, TAP2, TBXAS1, TCIRG1, TECPR2, TGFB1, THEMIS2, TLN1,
TLR1, TLR4, TLR6, TLR8, TMEM154, TMEM164, TNFRSF10C, TNFRSF1A, TRANK1, TRIM25, TXNIP, TYK2, UBN1, UNC13D, VASP, VNN2, WAS, WDTC1, WIPF1, XPO6, ZBTB34, ZBTB7B, ZDHHC18, ZNF467, ZYX
